Gene list: Amputation Stumps
Species: Homo sapiens
Database: Harmonizome dataset DisGeNET Gene-Disease Associations
Link: https://www.disgenet.org/browser/0/1/0/C0002690
Set type: disease
Association: gene-disease associations curated from genetic association studies
Measurement: genetic association by data aggregation from genome-wide association and other genetic association studies

Genes (11):
- STAT3 (signal transducer and activator of transcription 3)
- ALK (ALK receptor tyrosine kinase)
- UBE2I (ubiquitin conjugating enzyme E2 I)
- NMNAT2 (nicotinamide nucleotide adenylyltransferase 2)
- SUMO3 (small ubiquitin like modifier 3)
- DCTN1 (dynactin subunit 1)
- CDKN1B (cyclin dependent kinase inhibitor 1B)
- TP53BP1 (tumor protein p53 binding protein 1)
- IL1B (interleukin 1 beta)
- CIB1 (calcium and integrin binding 1)
- CLDN15 (claudin 15)
